# extrinsic component of membrane

Organism: Sus scrofa
Source: Gene Ontology annotations
Aspect: cellular component
Evidence codes: IBA biological aspect of ancestor; IEA electronic annotation

The component of a membrane consisting of gene products and protein complexes that are loosely bound to one of its surfaces, but not integrated into the hydrophobic region.

Genes annotated directly (3):
- TRIO (trio Rho guanine nucleotide exchange factor): is active in, IBA
- NMNAT2 (nicotinamide nucleotide adenylyltransferase 2): located in, IEA
- ARHGEF25 (Rho guanine nucleotide exchange factor 25): is active in, IBA

Further genes annotated to more specific terms (108):
LOC100621431, CDH20, GNB3, GNG12, BECN2, SNX10, APC2, CDH3, NRBF2, CDH5, ULK1, ARAP1, GNG2, PIK3CA, GNG5, GPR88, CDH4, C1QC, GNAL, GNA12, GNG14, PIK3CD, TIRAP, CDH11, GNA13,
PIK3C3, CDH24, COQ7, GNG3, CRKL, ATG14, PIK3R4, GNAQ, GNG7, PIK3R5, PIK3R1, A0A287ACS9, GNAT3, COQ2, GNAS, CDH9, GNAT1, COQ5, GNA11, GNG4, GNG13, EMC2, SNAP91, GNAZ, PLEKHA4,
COQ8A, CTNNB1, GNB1, UVRAG, A0A5G2QNQ2, PIK3CB, LOC110255211, DCHS1, BTBD8, GNB4, CDH18, CDH19, CDH22, CDH1, CTNND1, C1QA, GNAI1, JAK3, TGM3, ATM, GNB2, CDH15, CDH13, GRIPAP1, APC,
COQ6, DOC2A, PIK3R2, GNAO1, GNA14, JAK1, PIK3CG, GNA15, CTNNA1, MYD88, CDH10, COQ4, GNG8, GNG10, GNGT1, GNAI3, GNAI2, PIK3R3, CDH17, JUP, FGF22, A0A287AA37, GNAT2, BECN1, CDH2,
RPH3A, PIK3R6, CDH7, JAK2, COQ3, CDH6, CDH12, GNG11

Identifier: GO:0019898
Synonyms: extrinsic to membrane; peripheral membrane protein
Parent terms: is a cellular anatomical structure; part of membrane
Child terms with annotated genes: phosphatidylinositol 3-kinase complex (17); extrinsic component of plasma membrane (77); extrinsic component of organelle membrane (15)
